GO term: chromosome organization involved in meiotic cell cycle
Species: Xenopus tropicalis
Database: Gene Ontology annotations
Description: A process of chromosome organization that is involved in a meiotic cell cycle.
Identifier: GO:0070192
Synonyms: chromosome organisation involved in meiosis; meiotic chromosome organization
Parent terms: is a chromosome organization; is a meiotic cell cycle process
Child terms with annotated genes: homologous chromosome pairing at meiosis (23); synaptonemal complex assembly (9); meiotic chromosome condensation (3); meiotic telomere clustering (3)
Aspect: biological process
Evidence codes: IBA biological aspect of ancestor

Genes annotated directly (3):
- dmc1 (DNA meiotic recombinase 1): involved in, IBA
- rad50 (RAD50 homolog, double strand break repair protein): involved in, IBA
- rad51 (RAD51 recombinase): involved in, IBA

Further genes annotated to more specific terms (26):
c4h1orf146, fancd2, hormad1, iho1, kash5, LOC116408313, majin, mei4, msh5, ncapd2, ncapd3, ncaph2, psmc3ip, rnf212, rnf212b, six6os1, spata22, syce1, syce2, syce3, sycp1, terb1, terb2, tex11, tex15,
trip13
